Compound: PD002852
Species: Homo sapiens
Database: Probes & Drugs

Targets (6):
- POLB (DNA polymerase beta): biochemical pActivity 5.45
- KDM4E (lysine demethylase 4E): biochemical pActivity 4.85
- GAA (alpha glucosidase): biochemical pActivity 5.5
- RECQL (RecQ like helicase): biochemical pActivity 4.75
- MAPT (microtubule associated protein tau): biochemical pActivity 4.75
- TGR: biochemical pActivity 4.55
